mitochondrial ribonuclease P complex (GO:0030678)
Mus musculus, miEAA, GO Annotations indirect mature

microRNAs (1):
- mmu-miR-17-5p
